Organism: Rattus norvegicus
Source: Reactome, Enrichment Map gene sets
Note: members projected from human orthologs

Genes (1):
Qng1

Pathway: tRNA modification in the nucleus and cytosol
Identifier: 10187253
